# exocyst localization

Organism: Canis lupus familiaris
Source: Gene Ontology annotations
Aspect: biological process
Evidence codes: IEA electronic annotation

Any process in which an exocyst is transported to, or maintained in, a specific location. An exocyst is a protein complex peripherally associated with the plasma membrane that determines where vesicles dock and fuse.

Genes annotated directly: involved in, IEA (5):
EXOC3L4 EXOC3L1 EXOC3 EXOC3L2 TNFAIP2

Identifier: GO:0051601
Synonyms: establishment and maintenance of exocyst localization; exocyst localisation
Parent terms: is a protein-containing complex localization
